Organism: Homo sapiens
Source: DisGeNET, all sources
Class: Mental or Behavioral Dysfunction

Score below 0.1, mostly text-mined (15):
OXTR, OPN1SW, CD38, AFF2, GABRB3, LRP1, STX1A, TMEM187, EBNA1BP2, IL1RAPL1, CNTNAP2, SHANK1, NUFIP2, SLC7A3, SYTL4

Disease: High-functioning autism
UMLS: C3840214
